microRNA set: UGAAAGG
Species: Homo sapiens
Database: miEAA, miRBase Seed family mature

microRNAs (1):
- hsa-miR-488-3p
